# corpus cerebelli

Organism: Danio rerio
Source: Alliance of Genome Resources curated wild-type expression
Aspect: zebrafish anatomy

Brain structure which is one of three parts of the cerebellum and is the entry point for a posterior cerebellar tract that carries cerebellar afferents from many brain stem nuclei. From Neuroanatomy of the Zebrafish Brain.

Genes expressed here (84):
- adgrl3.1 (adhesion G protein-coupled receptor L3.1): (Adult, RNA in situ) PMID:22508465
- adra2a (adrenoceptor alpha 2A): (Adult, immunohistochemistry) PMID:18300261
- aldoca (aldolase, fructose-bisphosphate C, a): (Adult, RNA in situ) PMID:19371731; (Adult, immunohistochemistry) PMID:19371731; 2 more
- aldocb (aldolase, fructose-bisphosphate C, b): (Juvenile:Days 30-44, immunohistochemistry) PMID:12124768; (Larval:Day 5, immunohistochemistry) PMID:12124768
- anos1a (anosmin 1a): (Adult, RNA in situ) PMID:22472058
- anos1b (anosmin 1b): (Adult, RNA in situ) PMID:22472058
- atoh1a (atonal bHLH transcription factor 1a): (Hatching:Long-pec, RNA in situ) PMID:32812127; (Pharyngula:Prim-25, RNA in situ) PMID:32812127
- atoh1b (atonal bHLH transcription factor 1b): (Larval:Days 14-20, RNA in situ) PMID:20388506; (Hatching:Long-pec, RNA in situ) PMID:32812127; 4 more
- atoh1c (atonal bHLH transcription factor 1c): (Larval:Day 5, RNA in situ) PMID:41097006; (Larval:Day 5, RNA in situ) PMID:29548943; 5 more
- ca8 (carbonic anhydrase 8 (inactive)): (Adult, immunohistochemistry) PMID:19371731; (Adult, RNA in situ) PMID:19371731
- cadm1b (cell adhesion molecule 1b): (Adult, RNA in situ) PMID:18095341
- cadm2a (cell adhesion molecule 2a): (Adult, RNA in situ) PMID:18095341
- cadm2b (cell adhesion molecule 2b): (Adult, RNA in situ) PMID:18095341
- cadm3 (cell adhesion molecule 3): (Adult, RNA in situ) PMID:18095341
- casq1a (calsequestrin 1a): (Adult, RNA in situ) PMID:32372920
- cbln12 (cerebellin 12): (Larval:Day 5, RNA in situ) PMID:29548943
- cdh6 (cadherin 6): (Adult, RNA in situ) PMID:25612302
- cnr1 (cannabinoid receptor 1): (Adult, RNA in situ) PMID:16368195
- creb1a (cAMP responsive element binding protein 1a): (Adult, immunohistochemistry) PMID:17531969
- elavl3 (ELAV like RNA binding protein 3): (Larval:Day 5, RNA in situ) PMID:40053833
- etv5b (ETS variant transcription factor 5b): (Adult, RNA in situ) PMID:18666124
- fanca (FA complementation group A): (Adult, RNA in situ) PMID:19101574
- fat2 (FAT atypical cadherin 2): (Larval:Days 7-13, RNA in situ) PMID:42383708; (Larval:Day 5, RNA in situ) PMID:42383708
- fgf8a (fibroblast growth factor 8a): (Adult, RNA in situ) PMID:18666124
- fosab (Fos proto-oncogene, AP-1 transcription factor subunit b): (Adult, RNA in situ) PMID:40858777
- fstl5 (follistatin like 5): (Adult, RNA in situ) PMID:16193321
- gad1b (glutamate decarboxylase 1b): (Adult, RNA in situ) PMID:19371731
- gad2 (glutamate decarboxylase 2): (Adult, RNA in situ) PMID:19371731
- gdnfa (glial cell derived neurotrophic factor a): (Adult, immunohistochemistry) PMID:18072082
- ghsra (growth hormone secretagogue receptor a): (Adult, RNA in situ) PMID:20138234
- ghsrb (growth hormone secretagogue receptor b): (Adult, RNA in situ) PMID:20138234
- grid2 (glutamate ionotropic receptor delta type subunit 2): (Adult, RNA in situ) PMID:17685489
- grm1a (glutamate metabotropic receptor 1a): (Larval:Protruding-mouth, RNA in situ) PMID:23047810; (Larval:Day 5, RNA in situ) PMID:23047810
- grm1b (glutamate metabotropic receptor 1b): (Larval:Protruding-mouth, RNA in situ) PMID:23047810; (Larval:Day 5, RNA in situ) PMID:23047810
- grm2a (glutamate metabotropic receptor 2a): (Larval:Day 5, RNA in situ) PMID:23047810; (Larval:Protruding-mouth, RNA in situ) PMID:23047810
- grm2b (glutamate metabotropic receptor 2b): (Larval:Day 5, RNA in situ) PMID:23047810; (Larval:Protruding-mouth, RNA in situ) PMID:23047810
- grm3 (glutamate metabotropic receptor 3): (Larval:Day 5, RNA in situ) PMID:23047810; (Larval:Protruding-mouth, RNA in situ) PMID:23047810
- grm4 (glutamate metabotropic receptor 4): (Larval:Day 5, RNA in situ) PMID:23047810
- grm5a (glutamate metabotropic receptor 5a): (Larval:Day 5, RNA in situ) PMID:23047810; (Larval:Protruding-mouth, RNA in situ) PMID:23047810
- grm5b (glutamate metabotropic receptor 5b): (Larval:Day 5, RNA in situ) PMID:23047810; (Larval:Protruding-mouth, RNA in situ) PMID:23047810
- grm6a (glutamate metabotropic receptor 6a): (Larval:Day 5, RNA in situ) PMID:23047810
- grm7p: (Larval:Day 5, RNA in situ) PMID:23047810; (Larval:Protruding-mouth, RNA in situ) PMID:23047810
- grm8a (glutamate metabotropic receptor 8a): (Adult, RNA in situ) PMID:35769333; (Larval:Protruding-mouth, RNA in situ) PMID:23047810; 1 more
- grm8b (glutamate metabotropic receptor 8b): (Larval:Day 5, RNA in situ) PMID:23047810; (Larval:Protruding-mouth, RNA in situ) PMID:23047810; 1 more
- hsd11b2 (hydroxysteroid 11-beta dehydrogenase 2): (Adult, RNA in situ) PMID:23042946
- id1 (inhibitor of DNA binding 1, HLH protein): (Adult, RNA in situ) PMID:26107416
- id2a (inhibitor of DNA binding 2a): (Adult, RNA in situ) PMID:26107416
- id3 (inhibitor of DNA binding 3): (Adult, RNA in situ) PMID:26107416
- id4 (inhibitor of DNA binding 4): (Adult, RNA in situ) PMID:26107416
- kiss1ra (KISS1 receptor a): (Adult, immunohistochemistry) PMID:31471710
- lhx1a (LIM homeobox 1a): (Adult, RNA in situ) PMID:19371731
- maoa (monoamine oxidase a): (Adult, RNA in situ) PMID:16917825
- mchr1a (melanin-concentrating hormone receptor 1a): (Adult, RNA in situ) PMID:19827161
- mdkb (midkine b): (Adult, RNA in situ) PMID:12743018
- mt2 (metallothionein 2): (Adult, RNA in situ) PMID:26571427
- mtbl (metallothionein-B-like): (Adult, RNA in situ) PMID:26571427
- ncam1b (neural cell adhesion molecule 1b): (Adult, RNA in situ) PMID:11461158
- olig2 (oligodendrocyte lineage transcription factor 2): (Adult, RNA in situ) PMID:19371731
- oprd1b (opioid receptor, delta 1b): (Adult, RNA in situ) PMID:17170080
- oprk1 (opioid receptor, kappa 1): (Adult, RNA in situ) PMID:16842913
- pcdh17 (protocadherin 17): (Adult, RNA in situ) PMID:25612302
- pcdh19 (protocadherin 19): (Adult, RNA in situ) PMID:25612302
- ppp1r1b (protein phosphatase 1, regulatory (inhibitor) subunit 1B): (Adult, immunohistochemistry) PMID:27540357
- prl2 (prolactin 2): (Adult, RNA in situ) PMID:19584915
- prok2 (prokineticin 2): (Adult, RNA in situ) PMID:20102264
- prr7 (proline rich 7 (synaptic)): (Adult, RNA in situ) PMID:29038508
- prune2 (prune homolog 2 with BCH domain): (Adult, RNA in situ) PMID:28300657
- pvalb7 (parvalbumin 7): (Adult, immunohistochemistry) PMID:19371731; (Larval:Day 5, immunohistochemistry) PMID:19371731; 6 more
- reln (reelin): (Larval:Protruding-mouth, RNA in situ) PMID:32812127
- roraa (RAR-related orphan receptor A, paralog a): (Adult, RNA in situ) PMID:17685489
- septin3 (septin 3): (Adult, RNA in situ) PMID:28261064
- septin8a (septin 8a): (Adult, RNA in situ) PMID:28414113
- slc17a6b (solute carrier family 17 member 6b): (Adult, immunohistochemistry) PMID:19371731; (Adult, RNA in situ) PMID:19371731
- slc17a7a (solute carrier family 17 member 7a): (Larval:Days 7-13, RNA in situ) PMID:19371731; (Larval:Day 6, RNA in situ) PMID:40053833
- slc25a27 (solute carrier family 25 member 27): (Adult, RNA in situ) PMID:21464954
- slco1c1 (solute carrier organic anion transporter family, member 1C1): (Adult, RNA in situ) PMID:31797746
- smim20 (small integral membrane protein 20): (Adult, RNA in situ) PMID:33385537
- srrm4 (serine/arginine repetitive matrix 4): (Larval:Day 6, RNA in situ) PMID:40053833; (Larval:Day 5, RNA in situ) PMID:40053833
- stub1 (STIP1 homology and U-Box containing protein 1): (Adult, RNA in situ) PMID:34630034
- th (tyrosine hydroxylase): (Adult, immunohistochemistry) PMID:27540357
- ucp2 (uncoupling protein 2): (Adult, RNA in situ) PMID:21464954
- zbtb18 (zinc finger and BTB domain containing 18): (Adult, RNA in situ) PMID:26107416
- zic1 (zic family member 1 (odd-paired homolog, Drosophila)): (Hatching:Long-pec, RNA in situ) PMID:32812127
- znf536 (zinc finger protein 536): (Adult, RNA in situ) PMID:38331943

Further genes annotated to more specific terms (81):
alcama atp2a3 atxn7 auts2a auts2b barhl1a barhl1b camk2d1 camkvl casq2 dazap1 dgkh dnajb6b dyrk1aa dyrk1ab ebf3a fabp7a fbrs fbrsl1 fmr1 foxp1b foxp4 fxr1 gabbr1a gabra1
gfod1 gfod2 gnaq grid2ipa inaa inab itpr1b kcnc3a kcnj3a lingo4b lmo1 mb mbpa mir34a mpped1 mpz ncam1a neurod1 nhsl1a nlgn1 nlgn2a nlgn2b nlgn3a nlgn3b nlgn4xa
nlgn4xb pbxip1b pfkfb3 phactr4b pink1 plxdc1 prr12a prr12b ptf1a pvalb6 relnl rgs3a rorb scn8aa sema7a septin5a septin5b septin8b si:dkey-35i13.1 skor1b skor2 slc1a3b slc2a3b sncb sncgb
ssx2ipb st6galnac5b st8sia2 st8sia4 trim66 znf385c

Identifier: ZFA:0000188
Synonyms: cerebellar corpus; corpus cerebelli granular layer; corpus cerebellum
Parent terms: is a anatomical entity; is a multi-tissue structure; part of cerebellum
Child terms with annotated genes: granular layer corpus cerebelli (42); molecular layer corpus cerebelli (17); Purkinje cell layer corpus cerebelli (71)
